Organism: Homo sapiens
Source: miEAA, NPInter mature

microRNAs (1):
- hsa-miR-370-3p

microRNA set: hsa circ 0061140
